GO term: ubiquinone metabolic process
Species: Bos taurus
Database: Gene Ontology annotations
Description: The chemical reactions and pathways involving ubiquinone, a lipid-soluble electron-transporting coenzyme.
Identifier: GO:0006743
Synonyms: coenzyme Q metabolic process; coenzyme Q metabolism; ubiquinone metabolism
Parent terms: is a quinone metabolic process
Child terms with annotated genes: ubiquinone biosynthetic process (15)
Aspect: biological process
Evidence codes: IEA electronic annotation

Genes annotated directly (2):
- AIFM2 (AIF family member 2): involved in, IEA
- NQO1 (NAD(P)H quinone dehydrogenase 1): involved in, IEA

Further genes annotated to more specific terms (15):
- UBIAD1 (UbiA prenyltransferase domain containing 1)
- NDUFA9 (NADH:ubiquinone oxidoreductase subunit A9)
- COQ3 (coenzyme Q3, methyltransferase)
- FDXR (ferredoxin reductase)
- COQ7 (coenzyme Q7, hydroxylase)
- COQ4 (coenzyme Q4)
- COQ8A (coenzyme Q8A)
- RTN4IP1 (reticulon 4 interacting protein 1)
- PDSS2 (decaprenyl diphosphate synthase subunit 2)
- FDX2 (ferredoxin 2)
- COQ5 (coenzyme Q5, methyltransferase)
- COQ2 (coenzyme Q2, polyprenyltransferase)
- COQ6 (coenzyme Q6, monooxygenase)
- PDSS1 (decaprenyl diphosphate synthase subunit 1)
- COQ9 (coenzyme Q9)
